Set: response to anesthetic (GO:0072347)
Species: Drosophila melanogaster
Database: FlyEnrichr library GO Biological Process 2018
Set type: genes annotated to a Gene Ontology biological process

Genes (9):
alpha-Man-Ia, Pgam5, ben, RyR, Pex5, trol, na, sgg, unc79
